Organism: Homo sapiens
Source: DSigDB
Evidence: kinase inhibitor profiling, Roche panel

Targets (1):
- CLK4 (CDC like kinase 4): Ki 10.0 nM

Compound: 2-(2-chloropyridin-4-yl)-6,7-dihydro-1H-pyrrolo[3,2-c]pyridin-4(5H)-one
